Organism: Mus musculus
Source: Alliance of Genome Resources curated wild-type expression
Aspect: anatomical structure

Genes expressed here (7):
- Dnajb5 (DnaJ heat shock protein family (Hsp40) member B5): (TS23, RNA in situ) PMID:21267068
- Nos1 (nitric oxide synthase 1, neuronal): (TS23, immunohistochemistry) PMID:9922227; (TS24, immunohistochemistry) PMID:9922227; 1 more
- Slc18a3 (solute carrier family 18 (vesicular monoamine), member 3): (TS23, immunohistochemistry) PMID:22988430
- Slc25a39 (solute carrier family 25, member 39): (TS23, RNA in situ) PMID:21267068
- Th (tyrosine hydroxylase): (TS23, immunohistochemistry) PMID:22988430; (TS27, immunohistochemistry) PMID:17652350
- Uchl1 (ubiquitin carboxy-terminal hydrolase L1): (TS23, immunohistochemistry) PMID:22988430; (TS22, immunohistochemistry) PMID:9922227; 1 more
- Zdhhc2 (zinc finger, DHHC domain containing 2): (TS23, RNA in situ) PMID:21267068

Further genes annotated to more specific terms (8):
Rgs11, Mtus2, Amer3, Dixdc1, Amer2, Atp1b1, Alk, Sostdc1

Structure: autonomic nerve plexus
Identifier: EMAPA:18224
Parent terms: part of autonomic nervous system
Child terms with annotated genes: hypogastric plexus (9); cardiac nerve plexus (1); pulmonary nerve plexus (1)
